# PAK4 human kinase ARCHS4 coexpression

Organism: Homo sapiens
Source: Enrichr library ARCHS4 Kinases Coexp
Set type: genes whose expression correlates most with the named gene across public RNA-seq samples
Resource: http://amp.pharm.mssm.edu/archs4

Genes (299):
VWA1, MEN1, NHERF2, GRHL2, PLXNA3, PTPRF, ENTPD2, INTS1, PAF1, KRT8, AHCY, TOMM40, WIZ, LLGL2, TRMT61A, IQANK1, DDR1, POLRMT, FBXL19, BAG6, SYMPK, PYCR1, RP11-176H8.1, PPP1R16A, PLXNB2,
HNRNPL, CPSF1, ZNF512B, HOXC13, CTB-50L17.10, SLC1A5, SAMD4B, SLC25A1, GNB2, TIMM50, TRIM28, AP1M2, KHSRP, PIK3R2, SIX5, WWC1, INF2, NUMA1, SCNN1A, TMC4, ELMO3, CDT1, JAG2, CYB561, WDR62,
FASN, CLDN4, ERF, ATAD3A, AKT1S1, PPDPF, NPDC1, ANKRD52, SLC27A4, RHPN2, DMWD, SUPT5H, SIPA1L3, AOC4P, MYBL2, SAPCD2, FAM234A, ESPL1, FOXM1, TMEM184A, LMNB2, UBE2S, KIFC1, RPS16, CHPF,
PKP3, NIBAN2, AGRN, ZDHHC8, CNOT3, EPHB4, FOXA1, BTBD2, TMEM132A, PRR12, RAI1, PLEKHN1, FKBP4, CASKIN2, GCN1, TUBB4B, MYBBP1A, ZBTB12, PLXNA1, FOXP4, AKT2, HID1, GSE1, CLUH, SEC16A,
NELFB, EPN1, TAF6, WDR90, TRAF4, ACTN4, NR2F6, BAIAP2L1, ZNF598, THOP1, CHTF18, HDGF, GJD3, AKT1, PPP1R37, RABL6, RHPN1, PLCB3, SLC4A2, CDH1, UBE2M, KRT80, LRRC45, ESRP2, MRPL12,
CDC42EP1, NACC1, RANGAP1, CLDN3, TONSL, SH3GLB2, SCAMP4, HNRNPUL1, RP11-730A19.5, ARHGAP39, CAPNS1, CDC42BPB, NT5DC2, CLPTM1, RECQL4, NOTCH3, CNOT12, TELO2, SLC52A2, PRSS22, CEP170B, SCAF1, PCNX3, ALYREF, INPPL1,
JUP, SSH3, RP11-131K17.1, SETD1A, NHSL3, TJP3, VARS1, PLCD3, MBD3, IL17RC, MYO1C, ITPR3, UBALD1, LTBP3, PSMD3, RPL8, IPO4, TBC1D16, DLG5, EPHA2, EPN3, SCRIB, IRF2BP1, PLXNB1, TTLL12,
PIGQ, PTPN23, CDC42BPG, FGFRL1, EVPL, CORO1B, B4GALT2, GIPC1, SMPD4, PELP1, MYH14, SH3GL1, CRACR2B, ARHGEF16, PTPA, CARM1, PTPRU, SENP3, BCAM, PIEZO1, ARHGDIA, KMT2B, SLC2A4RG, PLEKHH3, SMARCD2,
GTF2IRD1, PRKCSH, SPINT1, UBA1, JPT2, EPS8L2, CENPB, KDELR1, MLPH, ARFGAP1, STRN4, RAB1B, CHERP, CAPN15, SF3A2, PTOV1, CD151, IRAK1, DUS1L, CAMSAP3, ENTREP3, TSC2, TNRC18, RAC3, ADAM15,
ZNF703, AP1S1, PTBP1, PRRC2A, MTA1, PLEC, ACTG1P22, ZNF768, STARD10, U2AF2, SOX13, SPINT2, DVL1, PPP1R13L, BOP1, CAPN1, PRRC2B, PPP1R14B, CCDC85C, H2AX, SLC25A10, NCOR2, ST14, KRT19, GATA3,
OBSL1, PKMYT1, NOC2L, PTMS, CASZ1, HSPB1, RBM42, HSF1, ATN1, RHBDF1, TEAD3, CDK16, TOR4A, FOXK2, RP11-177C12.1, DYNC2I2, CANT1, MGAT4B, BCAR1, SPDEF, FBXO17, EIF4G1, LSR, SPINDOC, BCL9L,
THEM6, GANAB, MAZ, SRM, NECTIN2, ATXN2L, SEMA3F, LRP5, HCFC1, LZTS2, TRIP6, SREBF1, TRAF7, LAMA5, G6PD, DAG1, FBRSL1, LRFN4, XXBAC-B444P24.10, PROM2, IQGAP3, KRT18, CSNK1E, LA16C-13E4.3
